# familial expansile osteolysis

Organism: Homo sapiens
Source: Alliance of Genome Resources disease annotations
Evidence codes: IAGP association of genotype and phenotype

A bone remodeling disease characterized by increased bone remodeling with osteolytic lesions mainly affecting the appendicular skeleton, bone pain, pathological fractures, childhood onset of conductive hearing loss, and premature tooth loss that has material basis in heterozygous mutation in the TNFRSF11A gene on chromosome 18q21.33.

Associated genes (1):
- TNFRSF11A (TNF receptor superfamily member 11a): implicated, IAGP

Identifier: DOID:0111542
Synonyms: EOF; FEO; HEPOD; hereditary expansile polyostotic osteolytic dysplasia; McCabe disease
Parent terms: is a autosomal dominant disease; is a Osteolysis
